Organism: Homo sapiens
Source: Harmonizome dataset Roadmap Epigenomics Histone Modification Site Profiles
Set type: histone modification site profile
Association: gene-histone modification site profile associations by modification of histone near gene in cell or tissue
Measurement: histone DNA-binding by ChIP-seq

Genes (46):
ABCC12 AKR1D1 ANGPTL8 APRG1 ARHGAP39 CDC27 CLCA4 CRIPAK DEFB115 HOXB6 KRTAP6-1 LINC00466 LOC100500773 LOC285593 LOC340113 LOC730159 MIR323B MIR525 MIR802 MIR890 OR10H3 OR10H4 OR13A1 OR4K1 OR4M1
PCDHA10 PCDHA13 PCDHB17P PCDHB2 PPP1R2C PRB4 RANBP17 RIMBP2 ROCK1P1 SDR42E1 SLFN12L SNORD115-17 SNORD115-27 SNORD115-6 SPACA7 SPATA31H1 TARM1 ZNF117 ZNF717 ZNF773 ZPBP2

Set: H3K9me3_Brain Substantia Nigra
